Organism: Mus musculus
Source: Mouse Genome Informatics, Mammalian Phenotype annotations of single-gene genotypes

Genes whose perturbation gives this phenotype (2):
- Dguok (deoxyguanosine kinase): Dguok<tm1.1Anka>/Dguok<tm1.1Anka> PMID:31127938
- Serac1 (serine active site containing 1): Serac1<em1Bcgen>/Serac1<em1Bcgen> PMID:35235340

Phenotype: decreased skeletal muscle fiber mitochondrial DNA content
less than expected amount of DNA contained within the mitochondria of a skeletal muscle fiber
Identifier: MP:0014389
Synonyms: decreased skeletal muscle fiber mitochondrial genome size; decreased skeletal muscle fiber mtDNA amount; reduced skeletal muscle fiber mitochondrial DNA content
Parent terms: is a abnormal skeletal muscle fiber mitochondrial morphology; is a decreased muscle fiber mitochondrial DNA content
